positive regulation of cellular response to hypoxia
Mus musculus, Gene Ontology annotations

Any process that activates or increases the frequency, rate or extent of cellular response to hypoxia.

Identifier: GO:1900039
Synonyms: activation of cellular response to hypoxic stress; activation of cellular response to lowered oxygen tension; positive regulation of cellular response to hypoxic stress; positive regulation of cellular response to lowered oxygen tension; up regulation of cellular response to hypoxic stress; up regulation of cellular response to lowered oxygen tension
Parent terms: is a positive regulation of cellular process; is a positive regulation of response to stimulus; is a regulation of cellular response to hypoxia
Regulates: positively regulates cellular response to hypoxia
Aspect: biological process
Evidence codes: IEA electronic annotation; ISO sequence orthology

Genes annotated directly (4):
- Grm5 (glutamate receptor, metabotropic 5): involved in, ISO
- Kcnk2 (potassium channel, subfamily K, member 2): involved in, ISO
- Dnmt3a (DNA methyltransferase 3A): involved in, ISO; IEA
- Ep300 (E1A binding protein p300): involved in, ISO
